Organism: Canis lupus familiaris
Source: Gene Ontology annotations
Aspect: molecular function
Evidence codes: IEA electronic annotation

Genes annotated directly (1):
- JMJD7 (jumonji domain containing 7): enables, IEA

GO term: peptidyl-lysine 3-dioxygenase activity
Catalysis of the reaction: protein L-lysine + 2-oxoglutarate + O2 = protein 3-hydroxy-L-lysine + succinate + CO2.
Identifier: GO:0106155
Parent terms: is a 2-oxoglutarate-dependent dioxygenase activity; is a catalytic activity, acting on a protein
